# DBX1 (developing brain homeobox 1)

Organism: Homo sapiens
Source: ChEA3 tissue library, osteoblast
Content: genes co-expressed with the factor in samples of this tissue

Co-expressed genes (300):
CNOT4P1 RP11-419M24.4 MTND4P5 CYP11B2 SMCO3 HTR2C OR13G1 KCNA3 GUCA1C CUBNP2 SPRR2A MORC1 CFL1P7 CTD-2309H9.4 GSTA11P QTRT1P1 RP11-790I12.4 TRBV24OR9-2 AC063979.1 ALG1L14P APOOP4 ARF4P4 ASH2LP1 B4GALNT2P1 BNIP3P23
CCNHP1 CFTRP1 CTD-2049O17.1 MRPS35P2 MTCYBP11 NDUFS5P2 OR13C5 OR2L6P OR2V1 OR5H7P RBM48P1 RP11-210L7.1 RP11-265D20.1 RP11-325O24.1 RP11-342A23.1 RP11-440D17.2 RP11-585K6.2 RP11-856M7.7 IL36B OR9I2P OOSP2 MEMO1P4 OOSP1 RP13-977E11.1 CLEC19A
C3orf85 AC009518.3 CYLC1 MTATP6P31 OR4C15 RP11-131O15.2 AC018512.1 SPANXN3 DCDC2C RP11-299H22.3 TRBV30 FBXL16 IL36RN PGAM1P1 AC010731.4 TFEC RAP1GAP IL36A SOX17 VIPR1 RP11-383B24.3 RP11-84O12.3 HSPD1P14 VDAC1P10 RP11-747H12.1
ODAPH PNLIPRP3 MTCO3P24 MTHFD2P3 TRIM51HP RP11-407A16.1 CEACAMP7 ADAMDEC1 RP11-261B23.1 RP11-93L14.1 AKR1C5P SLC45A2 SIGLEC6 SERPINA9 RP1-253B10.1 SOD1P3 RPL17P12 SOD1P2 RP11-521D12.4 DIRC1 MUC7 THEM7P FRG2MP HCN4 CTD-2320J21.1
CXCL9 KCTD4 TM4SF19 CEACAMP10 IMMP1LP2 LRRN3 ENTHD1 HAO1 RP11-109G23.1 OR4A16 KIF1A CEACAMP11 SUPT20HL2 RP11-529A4.4 RP11-151H2.1 NAP1L2 KRTAP2-4 SERPINB2 EEF1A1P31 RP11-241F15.9 SLC25A3P1 SERPINA12 ANKRD34B NR3C2 AC009237.17
AC009238.7 SCIN SIGLEC18P CDHR1 RP11-178H8.3 ZPR1P1 AC073135.7 SEPTIN14P13 SEPTIN14P3 SEPT14P9 FTH1P6 AC073387.2 CTD-2028E8.1 SYT3 SLCO2B1 AC023347.2 DDX39BP2 ADGRB1 NXNP1 STOX2 P2RY10 GRIA4 EPHX4 HMGB3P8 PCLO
NETO1 CYB561A3 SLC17A6 FAM174B KLF2P3 ZNF175 IL1RAPL1 GPR27 SIGLEC9 RP11-126O22.5 RALA RSL24D1P9 RP11-59E19.3 RXFP3 CD36 RP3-455H14.1 LRTM1 HSF2BP CDH19 VAX1 HGD CDH10 PPP2R2C NIFKP4 MINAR2
PPM1N LCP1 NOVA1 CACNG7 ATP8A2 FOLR3 GIPC2 CCRL2 MYCT1 PNPLA3 ELAVL3 MTHFD2P1 MOSPD1 SCG5 RP11-93O17.2 AC008686.1 GCM1 HMGN1P14 DNAH5 COL6A6 HDAC9 ADAMTS18 CHST5 CD163L1 FFAR2
OPRK1 SLC11A2 PCDHA13 RPS3AP46 SCG2 ABC7-42418200C9.1 HS3ST2 RPS4XP2 NANOGP7 AC097463.1 ITGA2 TTC29 FBXO41 KCTD8 LACTB ABCB10P3 SLC7A14 NPM1P49 GNAT3 CAMK2B PTPRR DPP6 MSI1 DPYS H3C4
RP11-43P5.1 IFNK GNPTAB FOXB1 KCNA2 KLHL1 TREML4 GRM3 SCUBE1 OR4D10 RP11-350G24.2 PCDH17 AADAC VSTM2B RRAGD EPGN LILRB1 FGF8 MPZL3 RPS6P21 SNX18P3 SNX10 KLLN EHF DUSP26
P2RY1 PTPRB MAPK8IP2 ANKS1B ATP6V0A4 LIMK2 NRK EFR3B PIGV OR52A4P GRM8 AF146191.1 TRAV29DV5 FCGR1BP CD24P4 AC009237.8 AGGF1P2 DUSP3 AC003958.1 KRT41P MOAP1 ASAH1 NLRP5 MGAM MTND1P2
PGAM1P4 RP11-113I24.1 AMPD3 CYLD SPRN AC139712.2 RP11-564P9.1 SLC6A12 CXADR AC004386.4 LONRF3 UBTFL6 DCBLD2 VN1R48P ERAP2 PRNP PNMA6A NXF3 AC083855.5 RP1-136J15.1 SLC25A48 AC063976.2 SLC6A13 PPFIA3 CH507-42P11.2
